(3R)-3-hydroxyacyl-CoA dehydrogenase (NAD+) activity
Mus musculus, Gene Ontology annotations

Catalysis of the reaction: a (3R)-3-hydroxyacyl-CoA + NAD+ = a 3-oxoacyl-CoA + NADH + H+.

Identifier: GO:0106386
Synonyms: (3R)-hydroxyacyl-CoA dehydrogenase (NAD) activity; (3R)-hydroxyacyl-CoA dehydrogenase (NAD+) activity
Parent terms: is a oxidoreductase activity, acting on the CH-OH group of donors, NAD or NADP as acceptor
Aspect: molecular function
Evidence codes: IBA biological aspect of ancestor; IEA electronic annotation; ISO sequence orthology; ISS sequence or structural similarity

Genes annotated directly (2):
- Hsd17b4 (hydroxysteroid (17-beta) dehydrogenase 4): enables, ISS; IBA; IEA; ISO
- Hsd17b8 (hydroxysteroid 17-beta dehydrogenase 8): enables, ISS; IEA; ISO
